# D-glucose transmembrane transport

Organism: Canis lupus familiaris
Source: Gene Ontology annotations
Aspect: biological process
Evidence codes: IBA biological aspect of ancestor; IDA direct assay; IEA electronic annotation; ISS sequence or structural similarity

The process in which D-glucose is transported across a membrane.

Genes annotated directly (6):
- SLC2A8 (solute carrier family 2 member 8): involved in, IBA; IEA
- SLC2A12 (solute carrier family 2 member 12): involved in, IBA; IEA
- SLC2A4 (solute carrier family 2 member 4): involved in, IEA; ISS
- SLC2A3 (solute carrier family 2 member 3): involved in, IEA; ISS
- SLC5A3 (solute carrier family 5 member 3): involved in, IDA PMID:7537337
- SLC2A10 (solute carrier family 2 member 10): involved in, IBA; IEA

Genes annotated directly: involved in, IEA (5):
- SLC2A1 (solute carrier family 2 member 1)
- SLC2A2 (solute carrier family 2 member 2)
- SLC5A2 (solute carrier family 5 member 2)
- SLC2A9 (solute carrier family 2 member 9)
- SLC45A1 (solute carrier family 45 member 1)

Further genes annotated to more specific terms (6):
- DHRS7C (dehydrogenase/reductase 7C)
- HNF1A (HNF1 homeobox A)
- PDZK1IP1 (PDZK1 interacting protein 1)
- RAB4B (RAB4B, member RAS oncogene family)
- SLC5A4 (solute carrier family 5 member 4)
- ZDHHC7 (zinc finger DHHC-type palmitoyltransferase 7)

Identifier: GO:1904659
Synonyms: glucose transmembrane transport
Parent terms: is a hexose transmembrane transport
Child terms with annotated genes: renal D-glucose absorption (2); D-glucose import across plasma membrane (12)
